Organism: Homo sapiens
Source: Enrichr library GO Biological Process 2026
Set type: genes annotated to a Gene Ontology biological process
Resource: http://www.geneontology.org/

Genes (28):
- BATF (basic leucine zipper ATF-like transcription factor)
- IL17A (interleukin 17A)
- IL17B (interleukin 17B)
- IL17C (interleukin 17C)
- IL17F (interleukin 17F)
- IL17RA (interleukin 17 receptor A)
- IL17RB (interleukin 17 receptor B)
- IL17RC (interleukin 17 receptor C)
- IL17RE (interleukin 17 receptor E)
- IL25 (interleukin 25)
- PHB1 (prohibitin 1)
- PSMA1 (proteasome 20S subunit alpha 1)
- PSMA2 (proteasome 20S subunit alpha 2)
- PSMA3 (proteasome 20S subunit alpha 3)
- PSMA4 (proteasome 20S subunit alpha 4)
- PSMA5 (proteasome 20S subunit alpha 5)
- PSMA6 (proteasome 20S subunit alpha 6)
- PSMA7 (proteasome 20S subunit alpha 7)
- PSMB1 (proteasome 20S subunit beta 1)
- PSMB10 (proteasome 20S subunit beta 10)
- PSMB2 (proteasome 20S subunit beta 2)
- PSMB3 (proteasome 20S subunit beta 3)
- PSMB4 (proteasome 20S subunit beta 4)
- PSMB8 (proteasome 20S subunit beta 8)
- PSMB9 (proteasome 20S subunit beta 9)
- RORC (RAR related orphan receptor C)
- STAT3 (signal transducer and activator of transcription 3)
- TRAF3IP2 (TRAF3 interacting protein 2)

Gene set: T-helper 17 Type Immune Response (GO:0072538)
